Organism: Dictyostelium discoideum
Source: Gene Ontology annotations
Aspect: biological process
Evidence codes: IBA biological aspect of ancestor

Genes annotated directly: involved in, IBA (8):
DDB_G0274523, DDB_G0275203, DDB_G0279557, DDB_G0289987, DDB_G0292472, pabpc1A, pabpc1B, pufA

Further genes annotated to more specific terms (78):
- sid1 (systemic RNA interference defective protein 1)
- DDB_G0281431 (hypothetical protein)
- DDB_G0283275 (hypothetical protein)
- DDB_G0287757 (hypothetical protein)
- agnB (argonaut-like protein)
- DDB_G0287243 (hypothetical protein)
- srp9 (signal recognition particle 9 kDa subunit)
- ifkB (GCN2 subfamily protein kinase)
- eIF4g (eukaryotic translation initiation factor 4 gamma)
- DDB_G0292914 (DEAD-box RNA helicase)
- DDB_G0273137 (hypothetical protein)
- eIF3s9 (RNA recognition motif-containing protein RRM)
- DDB_G0273617 (hypothetical protein)
- rrpC (RNA-directed RNA polymerase)
- DDB_G0272056 (NOT2/NOT3/NOT5 family protein)
- DDB_G0269628 (hypothetical protein)
- DDB_G0267596 (hypothetical protein)
- DDB_G0284577 (NOT2/NOT3/NOT5 family protein)
- DDB_G0285269 (CAF1 family protein)
- DDB_G0278757 (hypothetical protein)
- DDB_G0278425 (hypothetical protein)
- DDB_G0268244 (hypothetical protein)
- DDB_G0276713 (hypothetical protein)
- DDB_G0288551 (PUF domain-containing protein)
- drnB (dicer-like protein)
- DDB_G0295843 (hypothetical protein)
- rpl5 (60S ribosomal protein L5)
- agnA (argonaut-like protein)
- DDB_G0285973 (hypothetical protein)
- DDB_G0283719 (DUF1740 family protein)
- DDB_G0285991 (hypothetical protein)
- ifkA (GCN2 subfamily protein kinase)
- DDB_G0270580 (UPF0558 protein)
- sepsecs (O-phosphoseryl-tRNA selenium transferase)
- DDB_G0283301 (hypothetical protein)
- DDB_G0279309 (hypothetical protein)
- DDB_G0284475 (hypothetical protein)
- DDB_G0285531 (hypothetical protein)
- gpbB (hypothetical protein)
- abcF3 (ABC transporter-related protein)
- DDB_G0289333 (hypothetical protein)
- DDB_G0283065 (PEK family protein kinase)
- DDB_G0271962 (hypothetical protein)
- abcF4 (hypothetical protein)
- pirA (component of SCAR regulatory complex)
- febA (hypothetical protein)
- DDB_G0279487 (GCN1-like protein)
- lsm1 (LSM domain-containing protein)
- DDB_G0284217 (CAF1 family protein)
- DDB_G0274959 (hypothetical protein)
- agnC (argonaut-like protein)
- agnE (argonaut-like protein)
- guf1 (GTP-binding protein)
- agnD (argonaut-like protein)
- DDB_G0281363 (hypothetical protein)
- DDB_G0269778 (cell differentiation family, Rcd1-like protein)
- eIF5b (eukaryotic translation initiation factor 5B)
- ifkC (GCN2 subfamily protein kinase)
- dcp2 (mRNA-decapping enzyme 2)
- DDB_G0269718 (hypothetical protein)
- pan2 (WD40-like domain-containing protein)
- DDB_G0285529 (hypothetical protein)
- DDB_G0270816 (hypothetical protein)
- DDB_G0275005 (RING zinc finger-containing protein)
- pan3
- DDB_G0270386 (hypothetical protein)
- DDB_G0292240 (hypothetical protein)
- DDB_G0293328 (hypothetical protein)
- DDB_G0277065 (hypothetical protein)
- DDB_G0275289 (cell differentiation family, Rcd1-like protein)
- DDB_G0277761 (hypothetical protein)
- ddx6 (DEAD/DEAH box helicase)
- rrpA (RNA-directed RNA polymerase)
- abcF1 (ABC transporter-related protein)
- eIF3s12 (eukaryotic translation initiation factor 3, subunit 12)
- DDB_G0268642 (PEK family protein kinase)
- DG1040 (hypothetical protein)
- rpl13a (S60 ribosomal protein L13a)

GO term: post-transcriptional regulation of gene expression
Any process that modulates the frequency, rate or extent of gene expression after the production of an RNA transcript.
Identifier: GO:0010608
Synonyms: posttranscriptional regulation of gene expression
Parent terms: is a regulation of gene expression
Child terms with annotated genes: regulation of translation (44); post-transcriptional gene silencing (9); regulation of RNA stability (30)
